Set: PMC4695334-mmc3.xls-MDA SMAD3 DNA Me-Unnamed 1 SMAD3
Species: Homo sapiens
Database: Enrichr library Rummagene transcription factors
Study: PMC4695334
Set type: gene sets mined from supplementary tables of open-access papers
Resource: https://rummagene.com/

Genes (10):
- BCAT1 (branched chain amino acid transaminase 1)
- COL4A2 (collagen type IV alpha 2 chain)
- E2F7 (E2F transcription factor 7)
- IGDCC4 (immunoglobulin superfamily DCC subclass member 4)
- ITGAE (integrin subunit alpha E)
- LARP6 (La ribonucleoprotein 6, translational regulator)
- P4HTM (prolyl 4-hydroxylase, transmembrane)
- RRAD (RRAD, Ras related glycolysis inhibitor and calcium channel regulator)
- UQCC1 (ubiquinol-cytochrome c reductase complex assembly factor 1)
- VGLL3 (vestigial like family member 3)
